microRNA set: CUCGGAC
Species: Homo sapiens
Database: miEAA, miRBase Seed family mature

microRNAs (1):
hsa-miR-3917
